Organism: Homo sapiens
Source: Harmonizome dataset CTD Gene-Chemical Interactions
Set type: chemical
Association: gene-chemical associations by manual literature curation
Measurement: association by literature curation

Genes (15):
- NAIP (NLR family apoptosis inhibitory protein)
- AKT2 (AKT serine/threonine kinase 2)
- NFKB1 (nuclear factor kappa B subunit 1)
- BIRC2 (baculoviral IAP repeat containing 2)
- NOS3 (nitric oxide synthase 3)
- TNF (tumor necrosis factor)
- VHL (von Hippel-Lindau tumor suppressor)
- SOD2 (superoxide dismutase 2)
- AQP1 (aquaporin 1 (Colton blood group))
- BIRC5 (baculoviral IAP repeat containing 5)
- NFKBIA (NFKB inhibitor alpha)
- ARNT (aryl hydrocarbon receptor nuclear translocator)
- RELA (RELA proto-oncogene, NF-kB subunit)
- CXCL8 (C-X-C motif chemokine ligand 8)
- HIF1A (hypoxia inducible factor 1 subunit alpha)

Gene set: 3,5-bis(2-fluorobenzylidene)piperidin-4-one
Link: http://ctdbase.org/detail.go?type=chem&acc=C524042
